ascospore wall beta-glucan biosynthetic process
Candida parapsilosis CDC317, Gene Ontology annotations

The chemical reactions and pathways resulting in the formation of beta-glucans, compounds composed of glucose residues linked by beta-D-glucosidic bonds, found in the walls of ascospores.

Identifier: GO:0034412
Synonyms: ascospore wall beta-glucan anabolism; ascospore wall beta-glucan biosynthesis; ascospore wall beta-glucan formation; ascospore wall beta-glucan synthesis
Parent terms: is a ascospore wall beta-glucan metabolic process; is a fungal-type cell wall beta-glucan biosynthetic process
Aspect: biological process
Evidence codes: IEA electronic annotation

Genes annotated directly (1):
- PGA4 (1,3-beta-glucanosyltransferase): acts upstream of or within, IEA
